Proliferative Diabetic Retinopathy
Homo sapiens, Harmonizome dataset DisGeNET Gene-Disease Associations

Link: https://www.disgenet.org/browser/0/1/0/C0154830
Set type: disease
Association: gene-disease associations curated from genetic association studies
Measurement: genetic association by data aggregation from genome-wide association and other genetic association studies

Genes (170):
ROBO1, UCP2, SERPINF1, IL10, PLXNA2, POSTN, HMGA1, IL1A, TIMP3, ANG, FN1, SNAP47, TCF7L2, NPY2R, AOC2, XCR1, SDC1, ROBO4, RETN, ABCC11, AMD1, ADM, OC90, PNPLA2, ABCC8,
PLXDC1, ATP1A3, AOC3, MMP14, REN, PEBP1, KCNN3, HLA-B, CNTF, AGT, HGF, FGF2, SORD, PRKAG2, GDNF, NGF, HIF1A, CTSH, MMP9, S100A9, AGER, IFNG, S100B, HPSE, LOX,
EFNB2, PGF, FGFR1, TVP23B, VEGFC, CXCL8, HMGB1, FLT1, CCN1, WNK1, IL11, TNC, CASP1, S100A8, NOX4, NPY, IL11RA, IL27, RBP4, NRP1, CXCL12, PML, C1QTNF3, TNFSF11, TGFB2,
ZFP82, COMMD1, IL18, EPO, IL17D, GORASP1, AKR1A1, TMSB4X, NELFE, VAMP8, TXNIP, IL1B, ADRB3, EDN1, CXCL1, VWF, C1QTNF5, ENO2, PLA2G7, CD44, STUM, SLC16A7, HSPA5, TGFB1, CD96,
DPP10, LTA, HP, APLNR, CCL2, ACE, TNFRSF11B, C1orf94, IL26, ERBB3, CAPN5, TNFSF15, AKR1B1, ANGPTL4, WDR72, KDR, ATP6AP2, ENHO, DPEP1, ETV5, APOE, SST, IGF1, TNFRSF12A, CD200,
PTN, SELP, GFER, CPM, MFRP, ATF4, KMT2D, RELA, LGALS1, CCN2, ANGPTL8, C5, IL6, APLN, ETS1, IL13, TNFRSF11A, GPATCH2, SERPINE1, VEGFA, HYOU1, NAALADL2, SLIT2, MTHFR, NOS3,
IL31, CEP135, BSG, GH1, MMP1, TNF, RPE, NLRP3, PFN1, VCAM1, GFAP, HMOX1, SP1, PIWIL4, PLG, ICAM1, SYT1, MMP2, PPM1D, PPARG
